Organism: Homo sapiens
Source: Harmonizome dataset Pathway Commons Protein-Protein Interactions
Set type: interacting protein
Association: protein-protein associations from low-throughput or high-throughput protein-protein interaction data
Measurement: association by data aggregation

Genes (264):
ACLY, AIMP1, AIMP2, ALYREF, API5, APP, ARHGEF2, BAG6, BARD1, BUD23, BUD31, CAMK2G, CAPRIN1, CCAR1, CDK18, CELF2, CFAP410, CIAO1, CIRBP, CKAP5, CPSF1, CPSF2, CPSF3, CPSF6, CPSF7,
CSDE1, CSTF2, CTNNBL1, DARS1, DAZAP1, DBR1, DDX1, DDX17, DDX21, DDX3X, DDX42, DDX5, DDX55, DDX6, DHX15, DHX8, DHX9, DIS3, EEF1E1, EEF2, EHHADH, EIF3A, EIF3B, EIF3C, EIF3D,
EIF3E, EIF3F, EIF3G, EIF3H, EIF3I, EIF3K, EIF3L, EIF3M, EIF4B, EIF4G1, EIF4H, ELAVL1, EMG1, EPRS1, ERH, EWSR1, FBXO25, FIP1L1, FUBP1, FUS, FXR1, G3BP1, G3BP2, GAPDH, GEMIN5,
GNB4, GTF2B, GTF2I, HADHB, HDLBP, HMGB2, HNRNPA0, HNRNPA1, HNRNPA2B1, HNRNPA3, HNRNPAB, HNRNPD, HNRNPH1, HNRNPK, HNRNPL, HNRNPLL, HNRNPM, HNRNPR, HNRNPU, HSD17B4, HSPA8, HSPA9, IARS1, IK, ILF2,
ILF3, KARS1, KCNAB2, KHDRBS1, KHSRP, KPNA2, LARP1, LARP4B, LARS1, LDHA, LDHB, LIG3, LRPPRC, LSM14A, LSM2, LSM3, LSM6, LSM7, MAGED2, MAP1S, MAP4, MARS1, MATR3, MCM3, MPO,
MSH2, MTDH, MTHFD1, MTHFD1L, MTR, NAA38, NEDD4, NEDD4L, NOB1, NONO, NTPCR, NUCLEOLIN, NUDT21, NXF1, PABPC1, PABPC4, PABPN1, PARP1, PCBP1, PCBP2, PNO1, POLD1, POLD2, POLD3, POLDIP3,
PPP2CB, PPP5C, PRKDC, PRRC2A, PSPC1, PTBP1, PTBP3, PUF60, PUS7, PUS7L, QARS, RARS1, RASAL3, RBM12, RBM15, RBM22, RBM26, RBM27, RBM39, RBMX, RECQL, RFC1, RFC2, RFC3, RFC5,
RNMT, RPL17, RPL22, RPL23, RPL23A, RPL24, RPL26, RPL27A, RPL31, RPL35, RPL36A, RPL38, RPS10, RPS11, RPS12, RPS13, RPS14, RPS15A, RPS18, RPS2, RPS23, RPS24, RPS25, RPS26, RPS28,
RPS29, RPS3, RPS3A, RPS4X, RPS6, RPS7, RPS8, RTCB, RTRAF, SERBP1, SF3B1, SFPQ, SHMT2, SLIRP, SND1, SNRPA1, SNRPB2, SNRPD1, SNRPD2, SREK1, SRP14, SRP9, SRPK1, SRPK2, SRRT,
SRSF1, SRSF11, SRSF2, SRSF3, SRSF5, SSB, STRAP, STUB1, SUB1, SUMO2, SUPT4H1, SUPT5H, SYNCRIP, TAF15, TARDBP, THRAP3, TRIM25, TRIM28, TRMT112, TRMT2A, TRMT6, TRMT61A, TSLIG3A, TSLIG3B, TUBB,
TXN, U2AF2, UBC, UBL4A, UHRF1, USP10, USP39, XRCC5, XRCC6, XRN2, YTHDF2, YTHDF3, ZC3HAV1, ZNF787

Gene set: NSRP1
nuclear speckle splicing regulatory protein 1.  (NCBI Entrez Gene Database, 84081)
Link: http://www.ncbi.nlm.nih.gov/gene/84081
